Organism: Homo sapiens
Source: Harmonizome dataset Phosphosite Textmining Biological Term Annotations
Set type: biological term
Association: protein-biological term associations by occurrence of biological term in abstracts of publications describing phosphosite on protein
Measurement: association by text-mining

Genes (203):
ABL1, AGA, AKT1, ANXA5, APEX1, ATM, ATXN1, AURKA, BCAR1, BLNK, BRIP1, CALM1, CAMK2B, CAMK2D, CAMK2G, CBX1, CBX3, CCDC50, CCND1, CD300LB, CDC6, CDH1, CDK1, CDK9, CEACAM1,
CEBPB, CFLAR, CHEK1, CIITA, CREB1, CSF3R, CTNNB1, DAXX, DNM1L, DNMT1, E2F1, EGFR, EIF2B5, EIF4E, EPB41, ERBB2, ESR1, ESRRA, ESRRG, ETV6, EXOSC9, EZH2, FOS, FOXO3, G6PC1,
GJA1, GLI2, GRIA1, GRIA2, GRIK2, GSK3B, GTF2IRD1, GYS1, H1-1, H1-4, H2AX, H2BC27P, H2BC3, H3-3A, H3-3B, H3C1, H3C2, HCK, HDAC1, HDAC2, HDAC6, HDAC7, HDAC8, HERC2, HEXIM1,
HNF4A, HSF1, HSP90AB1, HSPB1, IFNAR1, IFNAR2, IGF1R, IKBKB, IKBKG, ILK, INSR, IRF2BP2, IRS1, JAK2, JUN, JUND, KAT5, KCNJ1, KCNJ3, KCNJ5, KMT2A, KPNA2, KRT8, LCK, LIPE,
MACROH2A1, MAP2K1, MAPK1, MAPK14, MAPK3, MAPK8, MAPKAPK2, MAPT, MDM4, MET, MITF, MMP14, MTOR, MVB12B, MYB, NEFM, NFATC2, NFKBIA, NFKBIB, NKX3-1, NOP58, NOS3, NPM1, NR0B2, NR2C1,
NR5A1, NRIP1, NSD2, NTRK2, OPRK1, OXSR1, P2RX1, PAK2, PDGFRB, PGR, PHF8, PIAS1, PILRA, PLEK, PML, POLR2A, PPARG, PPARGC1A, PPP1R2, PRKAA1, PRKACA, PRKCZ, PRKD1, PTK2, PTK2B,
PTPN7, PXN, PYGL, RB1, RBL1, RELA, RIGI, RPS6KA3, RPS6KA5, RPS6KB1, RRM2, SDC4, SET, SHC1, SIAH2, SIK1, SIK2, SLC12A1, SLC12A2, SLC12A3, SLC40A1, SMAD2, SMC1A, SMC3, SMYD2,
SMYD3, SNCA, SRC, STAT1, STAT3, STAT5A, STAT6, STK39, SUB1, SYK, SYT2, TBX21, TERF2, TNNI3, TNNT2, TP53, TP53BP1, TRAF2, TRHR, TRIM28, TTK, TTN, VCP, WNK1, WNK4,
YWHAB, YY1, ZFYVE28

Gene list: lysine
